Gene list: TO14
Species: Homo sapiens
Database: Enrichr library DepMap CRISPR GeneDependency CellLines 2023
Set type: genes whose CRISPR knockout reduces the fitness of a cancer cell line
Resource: https://depmap.org/

Genes (227):
WDR48, RAB1A, TSPYL5, CCDC12, PIK3R4, APRT, RMND5A, SAMD4A, TROAP, BBLN, ISCA1, SIVA1, GJA3, FAAP20, CTSF, UBE2S, NSRP1, ARID1A, KRABD5, SCNM1, GZMH, ZFX, SVBP, WAC, BRMS1,
DET1, TSSK3, ZMIZ1, CCNF, CWC25, UBAP2L, UBE2V1, RRAGA, CSK, COG2, ZRANB2, BOLA3, CCDC88B, C1QTNF4, CNIH4, PDCL3, EXTL2, UBIAD1, CNN2, FOSL1, MRPL58, INHBE, H3-3B, OR4N2, FAM25A,
WDR26, CIT, ANXA9, PRDX2, COG7, SMARCA4, YIPF5, SLC4A7, NDUFA13, ATP23, IDH3A, PARD3, NUP58, PIGS, VPS39, PPP6R3, DNAJA1, CHD8, STK40, MED7, LAMTOR1, PABIR1, CABP4, SLC25A38, RHPN1,
CACNB3, PHF12, TRAF2, CDC42EP2, BLTP2, ALDOC, TNNT2, HSF1, CCNE1, EMC4, RAB7A, VPS29, CMC1, PDCL, TCERG1, TIGD3, NPM3, NAA30, BET1, RFC1, PRNP, MBTD1, PCM1, KIAA1143, ZDHHC24,
TRIM28, RBM18, BECN1, C19orf25, APC, INS, UVRAG, IER3IP1, VTI1B, TLN1, TMEM167A, OR4C46, ATXN10, C9orf78, VPS54, SETD5, TMEM230, SPAG5, KLF16, NFYA, GON4L, TIPARP, NKAPD1, FBLIM1, MT2A,
ANG, PTK2, CITED4, UQCC3, RSAD1, RELA, USE1, CASC3, ITGAV, KRTAP5-3, PNISR, BAP1, KMT2D, FOXO3B, SCYL1, TMEM216, EEFSEC, NME2, CEP350, LAMTOR4, SEC23IP, AQP7, RNF40, AHCYL1, E2F3,
SLFNL1, EMC2, VPS52, CIRSR, SNRNP48, KRTAP9-6, SLC39A10, UBE2H, RNF25, TIPE2, FERMT2, FGFR1OP2, TBC1D10C, DNAJB6, PRRC2C, OR4X1, COG6, BRD7, PAX8, ARHGAP29, THAP5, HAPLN2, COP1, HEATR3, CST6,
DDN, TADA2A, CTAGE9, BMP8B, STRIP1, TRAPPC13, FAAH, TMEM41B, PRUNE1, HJV, NPEPPS, COIL, TRAPPC2L, TFG, KLF5, WT1, RIF1, UNC119, CCDC137, UNC50, WAPL, RRAGC, MMGT1, VPS4A, CSH2,
LYRM9, ZW10, YEATS2, SRRM2, CIMAP3, ZNF143, GMNN, RAB21, ARID2, TWF1, SOX17, LGALS9B, VPS16, EMC1, PRDM10, CIAO2A, TIMM8A, ENSA, WWTR1, PSTK, FAM89B, NDE1, EPG5, SLC13A2, MAEA,
SEPHS2, TOX4
